Pathway: G protein mediated signaling pathway
Species: Rattus norvegicus
Database: Rat Genome Database Pathway Ontology annotations
Description: G-proteins act as signal transducers between activated receptors or other incoming signals and downstream effectors. They comprise the heterotrimeric G proteins downstream of G protein-coupled receptors (GPCRs) and the Ras superfamily of small, monomeric G proteins. They function as molecular switches, alternating between the GDP-inactive and GTP-active bound state.
Identifier: PW:0000125
Parent terms: is a signaling pathway
Child terms with annotated genes: Ras superfamily mediated signaling pathway (79); heterotrimeric G protein mediated signaling pathway (76)
Evidence codes: IDA direct assay; IEP expression pattern; IMP mutant phenotype; ISO sequence orthology

Genes annotated directly (8):
- Ltb4r (leukotriene B4 receptor): ISO PMID:16043658
- F2r (coagulation factor II (thrombin) receptor): IMP PMID:15145074
- Grk2 (G protein-coupled receptor kinase 2): IEP PMID:29081032
- Chga (chromogranin A): IDA PMID:11257446
- Adora1 (adenosine A1 receptor): IMP PMID:19574994
- Gnao1 (G protein subunit alpha o1): IMP PMID:18162464
- Grk3 (G protein-coupled receptor kinase 3): IEP PMID:29081032
- Plcd1 (phospholipase C, delta 1): IDA PMID:8663582

Further genes annotated to more specific terms (153):
Dennd4a, Adrb1, Mc1r, Gna11, Arpc5, Chrm4, Gcgr, Arl6, Rab2a, Rhoa, Mc2r, Bdkrb1, Gnai3, Gnb1, Arpc1a, Pak1, Uso1, S1pr1, Pip5k1a, Plcb3, Rapgef1, Gna13, Adcy7, Tbc1d4, Snx13,
Adcy1, Lpar3, Map2k4, Iqgap1, Gnai1, Gper1, Cyfip1, Gna14, Chrm5, Arpc3, Hmga2, Rab4a, Limk1, Mapk8, Bdkrb2, Gnaq, Plcb1, Adcy8, Rab8a, Adcy4, Tp73, Clta, Pth1r, Oxtr, Actr2,
Flna, Rgs9, Ap2a1, Actr3, Adcy2, Arpc4, Chrm1, Crhr1, Drd1, Adra1d, Arfgap1, Gnai2, Rab14, Rab10, Dennd4c, Gnal, Gbf1, Git1, Rgs12, Rac1, Rgs7bp, Rhoq, Plcb4, Ghsr, Gng3,
Adrb2, Plcb2, Arf1, Baiap2, Mc4r, Avpr2, Ager, Drd3, Mc3r, Mc5r, Drd5, Avpr1a, Arpc2, Prex1, Rgs4, Gnas, Pld2, Rab8b, Kdelr1, Gna15, Dennd4b, Cd4, Rab3ip, Tiam1, Ptk2b,
Gosr2, Adcy6, Chrm3, Asap1, Erbb2, Rgs2, Rheb, Rab13, Limk2, Drd2, Adcy3, Arpc1b, Sos1, Tbc1d1, Adcy9, Copa, Cdc42, Cltb, Crk, Rgs7, Rgs5, Hcrtr2, Hcrtr1, Dlc1, Chrm2,
Jun, Cbl, Ppp5c, Dennd1c, Avpr1b, Cyth2, Cfl1, Adrb3, Gga3, Ssh1, Gdi2, Arfip2, Rab5a, Casr, Agtr1a, Plekhg4, Lpar1, Sorbs1, Adra1b, Drd4, Adcy5, Ap2m1, Adra1a, Agtr2, Lhcgr,
Crhr2, Rab11a, Ednra
